Gene list: PMC5836443-12864 2018 4568 MOESM4 ESM.xlsx-LXR-RXR Activation 20 AR-DE gen-Symbol AR
Species: Homo sapiens
Database: Enrichr library Rummagene transcription factors
Study: PMC5836443
Set type: gene sets mined from supplementary tables of open-access papers
Resource: https://rummagene.com/

Genes (20):
ABCG5, ABCG8, AGT, AHSG, ALB, AMBP, APOD, APOH, CD36, CYP51A1, FGA, GC, IL1R1, IL1RAP, LPL, MYLIP, NR1H4, PCYOX1, RXRG, VTN
